Gene set: renal water homeostasis
Species: Homo sapiens
Database: Harmonizome dataset GO Biological Process Annotations 2025
Description: Renal process involved in the maintenance of an internal steady state of water in the body. (Gene Ontology, GO_0003091)
Link: http://amigo.geneontology.org/amigo/term/GO:0003091
Set type: biological process
Association: gene-biological process associations from curated gene annotations
Measurement: association by literature curation

Genes (16):
- ADCY6 (adenylate cyclase 6)
- AQP2 (aquaporin 2)
- AQP3 (aquaporin 3 (Gill blood group))
- AQP4 (aquaporin 4)
- AQP6 (aquaporin 6)
- CYP11B2 (cytochrome P450 family 11 subfamily B member 2)
- CYP4A11 (cytochrome P450 family 4 subfamily A member 11)
- CYP4F12 (cytochrome P450 family 4 subfamily F member 12)
- CYP4F2 (cytochrome P450 family 4 subfamily F member 2)
- GNAS (GNAS complex locus)
- MINDY4 (MINDY lysine 48 deubiquitinase 4)
- MYO5B (myosin VB)
- PRKACB (protein kinase cAMP-activated catalytic subunit beta)
- PRKACG (protein kinase cAMP-activated catalytic subunit gamma)
- PRKCA (protein kinase C alpha)
- WFS1 (wolframin ER transmembrane glycoprotein)
